Organism: Mus musculus
Source: miEAA, GO Annotations indirect mature

microRNAs (3):
- mmu-miR-3076-3p
- mmu-miR-324-5p
- mmu-miR-3470b

microRNA set: negative regulation of integrin-mediated signaling pathway (GO:2001045)
